Organism: Xenopus laevis
Source: Alliance of Genome Resources disease annotations
Evidence codes: IEA electronic annotation

Associated genes (2):
- kl.S (klotho S homeolog): implicated via orthology, IEA based on KL (Hsa)
- kl.L (klotho L homeolog): implicated via orthology, IEA based on KL (Hsa)

Further genes annotated to more specific terms (4):
slc26a2.S, slc26a2.L, slc26a2.2.L, slc26a2.2.S

Disease: spondylosis
A bone structure disease that involves degeneration between vertebra located in vertebral column.
Identifier: DOID:2247
Synonyms: Spondylosis Deformans; spondylosis with myelopathy
Parent terms: is a spinal disease; is a bone structure disease
Child terms with annotated genes: spondylolysis (4)
